Organism: Homo sapiens
Source: Harmonizome dataset CCLE Cell Line Gene Expression Profiles
Set type: cell line
Association: gene-cell line associations by differential expression of gene across cell lines
Measurement: gene expression by microarray

High expression (342):
ADAMTS2, PPP2R5B, DOCK5, ITGA5, FBXL5, ACTG2, MAP3K6, VCL, ZFPL1, SYDE1, KCTD20, BNIP3L, LOX, MYH9, LRP12, LRRC2, WHR1, PTGFRN, EMILIN1, NGF, PDIA5, TRAM2, BPNT2, LOC100132891, LPP,
INHBA, ENTPD4, CHSY3, FHL1, BTN2A1, COL6A2, FBLIM1, THY1, SLC24A3, ATG9A, NDEL1, MYOCD, CARMN, SEC61A1, ZP1, GBX2, INTU, P4HA2, AGTR1, MED8, SEMA5A, OPN4, GCKR, COL6A1, VEGFA,
FBXL7, PHF1, SERPINH1, DHDDS, PDLIM5, CFAP96, CPXM2, TRPC4, CALU, LY6K, PLOD1, FBLN7, GNG12, TBC1D10A, TPM4, COL5A3, CCDC80, ANO10, TMEM167B, POSTN, EMILIN2, ARFGAP3, QPCTL, ALPL, COLGALT1,
CCDC81, TMEM214, DEPP1, GARRE1, SULF1, CNTNAP1, ECE1, OSMR, CYB5R3, ACTR2, CCDC190, ERCC2, C11orf24, TENM1, PRRC1, SLC17A9, ATP2C1, CNN1, COL6A3, SDC2, XXYLT1, HAS2, FHIP2B, LMAN1, IER3,
EHD2, MYL9, LIMS2, SCYL1, DPYSL4, LOXL2, NXPH3, AURKC, PLXNA1, MIER2, LRRC32, PPARA, CEMIP, GADD45B, CLTCL1, MYO1C, JPH2, ARHGAP1, KDELR3, ADAM12, NR1H2, GYS1, ALDH1L2, SUN2, P3H1,
GLIS1, RABAC1, PMM1, KRT9, LOC100507516, LTBP1, ITGA11, POMGNT1, NDNF, ILK, HCN2, CPQ, RGR, PXDN, SAMD4A, SLC4A3, B4GALT4, TMEM43, CCN4, CLIC4, TAF13, GBE1, DNAJB5, PKD1, TRIO,
TAGLN, NT5DC2, SUGCT, SENP7, PEX2, VPS37A, ADAM3A, SLC39A7, PDE10A, ZFAND3, HOOK3, TOR1B, PHETA2, COX7A1, C5orf46, CREB3L1, LOC100506827, B4GALT2, ATXN1, CDK15, NOTCH3, OLFML2B, CA5BP1, IL17B, STBD1,
MICAL2, EMC1, KIF13A, SEC24A, ARHGAP35, KLF17, PNPLA6, TMEM45A, MTMR2, LTF, ADGRA2, NPR3, CPA3, OXSR1, LIN37, NAGA, LMF2, NPAS4, YIPF3, PINK1, MICAL3, CYTH3, ZFYVE9, RRAS, SLC39A14,
CAP2, GRPR, CUL7, SHISA4, KCTD16, TMEM109, ARSJ, AZGP1P1, TBC1D23, YIF1B, PLPPR4, GML, PRELID2, SNX32, POFUT2, GMPPA, TGFB2, SCARA3, PCDHB12, ACTN1, ACTA2, TRPC1, LINC00540, VSTM4, TP53I11,
CCN1, CRISPLD2, EXT1, RBPMS, SRPRA, GLT8D1, RARB, NAGK, KRT14, LOC151760, MACIR, ZNF451, MSC, SHOX2, GPR156, DIP2C, SPEG, ACTN4, OXTR, PPP4R1L, CBLB, MICA, SFRP2, SEMA4F, PIGK,
ABTB1, PPFIA4, ACTN3, GRIK2, SPIC, COL4A1, PFKL, LMOD1, NBAS, SLC35E1, ASPG, PSG5, SCARF2, ADAMTS1, CERCAM, MAP4, C8orf58, CALD1, GPATCH2L, SEC23A, COPB2, ZNF805, HSPG2, LEMD2, C11orf87,
NPPB, IPO13, NEXN, ANGPT1, POLR3D, MGAT1, MFAP2, TRAPPC1, LIN7B, USP35, VCAN, ATL3, IRAG1, HIC1, ZRANB1, CLCN6, YIPF5, PLXNA3, PLCB1, CAPZB, PSG2, RND3, WNT5B, SEC13, SCG5,
SLC6A9, SLC27A1, ZFP57, AVEN, TMEM39A, RBFOX2, FSTL3, PXDC1, PLSCR4, ITGA8, ALDH1B1, CHSY1, TMEM184B, LAMC1, LOXL3, GEM, POMK, DNPEP, ZNF295-AS1, HEG1, PACS1, GADD45A, FOXC2, MIRLET7BHG, CABIN1,
CD151, BPGM, FOSL2, KRTAP1-5, PDHB, SLC17A7, ZEB1, AHNAK, CSF1, RRP7A, BBX, PLPPR2, CCDC107, DERL1, FEM1B, SYNPO2, APCDD1L

Low expression (413):
FAM217B, BLOC1S2, ZNF195, ASB16-AS1, DCLRE1A, WDR73, QRSL1, SECISBP2, TCEAL7, PYM1, ERI2, CPSF6, UTP14A, KIF26A, CCT5, BAG1, LUC7L3, CCDC160, PLRG1, ARGLU1, PPCDC, PLSCR2, PSMA3-AS1, CIPC, METTL9,
BORCS7, PCBD2, MTCP1, NCOA5, UNG, SRSF2, SET, CATSPER2, MFSD11, YEATS4, AFG2B, RBM8A, TRMO, HNRNPA1, SEPHS2, UBE2Q1, LYRM2, ZSCAN29, CTCF, STX17, FANCL, SURF2, CCNT1, C15orf40, C12orf76,
MOAP1, PHB1, PHOSPHO2, ISG20L2, PPM1D, FXN, NKRF, ITPK1, TMEM106C, NOL11, ZNF592, TSNAX, PALB2, CYP4A11, ZNF500, NIP7, IPO9, HOMEZ, ZCCHC8, HEXIM1, LOC90784, ZFP62, POLR1B, ZNF511, GFM2,
LOC100130219, COQ7, LRRC19, PSMD4, ZNF124, TRIAP1, TMEM80, DMRT1, RPL23, COQ9, ASB7, MRRF, ALKBH1, KRTAP9-3, MRPL45, GOLPH3L, UQCC6, MRPL57, SNAPIN, UQCC1, NHLRC3, AMBRA1, ALLC, PPHLN1, XPA,
GXYLT1, PRCC, SRSF1, GATD1, ZNF189, REPS1, COA6, EPC2, ATP5MJ, ZC3H4, CLN6, SLC12A7, UTP20, BRCC3, LOC100506473, DNAJA2, SLC25A33, PEX11B, LINC00342, PDCD2, CIAO2A, GOT2, ZNF263, ADAR, RBM45,
LYSET, LRPPRC, TRPV1, L1TD1, TRMT1L, HELLS, STEEP1, COG2, FSAF1, ANGEL2, LLPH, LOC100272217, MEPCE, STK35, MED29, NSL1, RBM38, PDCD7, GKAP1, EIF4EBP2, RBM41, CSNK1G1, CHTF8, MRPL1, ZMYND8,
NLK, TRUB2, VMA21, MLST8, MRPS23, RHNO1, SLTM, CFAP53, UBR7, THUMPD1, MAPK1IP1L, ZNF561, PIGW, SVOPL, CNPY2, GON7, TPM3, GATC, PIGC, NOPCHAP1, PLD5, ZDHHC13, PABIR2, SMARCD1, EDN2,
PTH, DAO, UBE2DNL, GIMAP4, TMEM51-AS1, DNAJA3, BRAP, LOC100507389, DENR, BPNT1, ZNF713, ANP32A-IT1, INTS7, KLRB1, PIGM, ZNF780A, ZNF599, FMR1, MCTS1, NOP14, MOSMO, SURF6, DCTPP1, DDX28, NDUFAB1,
EIF2B1, LOC100506302, TMEM177, NDUFAF4, PNPO, KRR1, NVL, KDM3B, MMP27, E2F8, NMRAL1, PSMB4, RESF1, TOP1, MECP2, AKAIN1, DUSP12, GEN1, SURF1, NDUFS3, ESYT3, CNNM3, SCAF8, POGK, PSMA6,
JTB, PHB2, SART3, SMARCE1, TMCO5A, FAM135A, DPH7, UTP4, ARPC5L, ABCA12, CHAC2, SNHG20, MDS2, ZNF780B, LOC100505985, ERH, PPDPFL, LOC375196, METAP2, CCT6A, NUP42, ZWINT, IGBP1, MRPL9, DEPDC4,
FANCF, GABPB1-IT1, SNRNP25, CREB3L4, TGFBRAP1, MPHOSPH8, EAPP, PSMA4, CLEC5A, TADA2A, DCAF8, ZNF789, CCDC191, HOXA-AS3, ZNF33B, PSMC5, MALRD1, SEMA4D, MAT2A, NACA, LIAS, JAGN1, C12orf43, NR2C1, TIMCC,
HAMP, ANGEL1, SLC25A45, MRPS16, ERMARD, CCAR1, METTL25, SEPHS1, DNAAF2, URB2, SMG7, ZNF200, SUPV3L1, ZNF26, CHURC1, NAPEPLD, BIN2, CREG1, RXYLT1, HEATR3, KRT38, UTP18, POLR1D, BOLA1, NFATC2IP,
PSMA3, TXNL4B, SHCBP1L, SPAG6, FAM181A-AS1, PLEKHM1, TIPIN, HNRNPK, CCDC137, GABARAPL1, ATXN1L, RNPS1, FBXO28, PAGR1, METTL13, NRSN1, GPR88, MCM6, MRPL46, NACA4P, MRPS2, SLC35F2, TRA2A, ABLIM1, TSFM,
CCDC125, USP9Y, RANBP2, MTNAP1, ISCA2, RPL38, MSMB, ZNF48, PSMA1, PDSS1, DDX5, GCA, CYP2R1, KAT14, NIPA2, LIPT1, C22orf46P, ALYREF, KANSL1, TM7SF2, LOC400099, ZC3HAV1L, SFPQ, MAEA, BTBD1,
RSL1D1, DUSP28, ARMC2, ATP5MG, ANKRD16, UBE2I, REXO4, TRIM11, PJVK, GPATCH4, RPS6KB1, ADAT1, TSGA10, VBP1, CDC7, SLC25A44, TEFM, EBP, FLJ32955, LIN9, COX5A, AHCTF1, AKAP1, NDUFB1, MFSD6,
OCIAD1, C1orf35, NOA1, PCF11, TIE1, ZNF646, FOXL2, TIMELESS, MTERF4, CDC42SE1, FAM199X, ZNF207, SLC25A5, SNRPE, ASB8, PCNA, DIS3L, NOL8, LRRC66, NIFK, NT5DC1, GDE1, RANBP10, SUZ12, CTNND2,
ZNF689, DMC1, EARS2, PI4KB, CFAP43, COQ4, TRIM25, TFAM, CLUHP3, RNF40, INSR, RALGAPA1, RBMX

Gene list: HS578T
